Organism: Homo sapiens
Source: Harmonizome dataset GO Biological Process Annotations 2025
Set type: biological process
Association: gene-biological process associations from curated gene annotations
Measurement: association by literature curation

Genes (16):
- AASDHPPT (aminoadipate-semialdehyde dehydrogenase-phosphopantetheinyl transferase)
- ACOT4 (acyl-CoA thioesterase 4)
- ACOT8 (acyl-CoA thioesterase 8)
- ACSF3 (acyl-CoA synthetase family member 3)
- ALDH1L1 (aldehyde dehydrogenase 1 family member L1)
- ALDH1L2 (aldehyde dehydrogenase 1 family member L2)
- DDO (D-aspartate oxidase)
- GAD1 (glutamate decarboxylase 1)
- GLUL (glutamate-ammonia ligase)
- GOLT1A (golgi transport 1A)
- GOT2 (glutamic-oxaloacetic transaminase 2)
- GRID1 (glutamate ionotropic receptor delta type subunit 1)
- GRID2 (glutamate ionotropic receptor delta type subunit 2)
- PM20D2 (peptidase M20 domain containing 2)
- QPRT (quinolinate phosphoribosyltransferase)
- ST20-MTHFS (ST20-MTHFS readthrough)

Set: dicarboxylic acid catabolic process
The chemical reactions and pathways resulting in the breakdown of dicarboxylic acids, any organic acid containing two carboxyl (-COOH) groups. (Gene Ontology, GO_0043649)
Link: http://amigo.geneontology.org/amigo/term/GO:0043649
